Organism: Gallus gallus
Source: miEAA, miRBase Cluster precursor

microRNAs (2):
gga-mir-29c gga-mir-29b-2

microRNA set: chr26 2698811 2699801
